# regulation of protein folding

Organism: Homo sapiens
Source: Gene Ontology annotations
Aspect: biological process
Evidence codes: IDA direct assay; TAS traceable author statement

Any process that modulates the frequency, rate or extent of protein folding.

Genes annotated directly (2):
- DNAJB2 (DnaJ heat shock protein family (Hsp40) member B2): involved in, IDA PMID:7957263
- METTL21A (methyltransferase 21A, HSPA lysine): involved in, TAS

Further genes annotated to more specific terms (10):
HSPA5, HDAC4, DNAJB1, POFUT2, GRN, NAA10, SNRNP70, BAG5, PDCD5, PDCL3

Identifier: GO:1903332
Parent terms: is a regulation of cellular process
Regulates: regulates protein folding
Child terms with annotated genes: regulation of protein folding in endoplasmic reticulum (1); regulation of protein refolding (4); negative regulation of protein folding (6); positive regulation of protein folding (4)
